ICAM1 (Homo sapiens): relations recorded in curated interaction databases

ICAM1 interacts with A4GNT (BioGRID) [PMID 33961781]; ACTB (BioGRID) [PMID 23463506, 31536960]; ACTN1 (BioGRID) [PMID 23463506]; ACTN4 (BioGRID) [PMID 23463506]; ADAM7 (BioGRID) [PMID 33961781]; AHR (BioGRID) [PMID 33961781]; AIFM1 (BioGRID) [PMID 31536960]; ALYREF (BioGRID) [PMID 23463506]; AMPH (BioGRID) [PMID 9388246]; ANLN (BioGRID) [PMID 31586073]; ANP32B (BioGRID) [PMID 23463506]; AP3S1 (IntAct/BioGRID) [PMID 28514442]; AQP3 (BioGRID) [PMID 33961781]; AR (BIND) [PMID 16137620]; AREG (IntAct/BioGRID) [PMID 26186194, 28514442, 33961781]; ARFGEF2 (IntAct/BioGRID) [PMID 28514442]; ARHGEF10 (BioGRID) [PMID 33961781]; ARHGEF6 (IntAct/BioGRID) [PMID 28514442, 33961781]; ARHGEF7 (IntAct/BioGRID) [PMID 28514442, 33961781]; ARNT (BioGRID) [PMID 25879517]; ATF2 (BIND) [PMID 15546613]; ATP5F1A (BioGRID) [PMID 31536960]; ATP5MG (BioGRID) [PMID 31536960]; ATP5PO (BioGRID) [PMID 31536960]; BLVRA (BIND) [PMID 16137620].
ICAM1 interacts with CANX (BioGRID) [PMID 31536960]; CARM1 (BIND) [PMID 16137620]; CCN5 (IntAct/BioGRID) [PMID 28514442, 33961781]; CCT3 (BioGRID) [PMID 23463506]; CCT4 (BioGRID) [PMID 23463506]; CDC6 (BIND) [PMID 16109380]; CFTR (IntAct/BioGRID) [PMID 26618866]; CIB1 (IntAct) [PMID 32814053]; CIDEA (IntAct/BioGRID) [PMID 28514442, 33961781]; CLDN11 (BIND) [PMID 15924147]; CLIC4 (IntAct/BioGRID) [PMID 28514442]; CREBBP (BIND) [PMID 15829968]; CSNK2A1 (BioGRID) [PMID 23463506]; CST11 (BioGRID) [PMID 33961781]; CTNNB1 (BIND) [PMID 15829968]; CYB5R3 (BioGRID) [PMID 31536960]; CYSRT1 (IntAct/BioGRID) [PMID 32296183]; DDX17 (BioGRID) [PMID 23463506]; DDX3X (BioGRID) [PMID 23463506]; DHDH (BioGRID) [PMID 33961781]; DHTKD1 (IntAct/BioGRID) [PMID 28514442]; DNASE1L1 (BioGRID) [PMID 33961781]; E2F4 (BIND) [PMID 11799067, 15525513, 15782160]; EDA2R (IntAct/BioGRID) [PMID 26186194, 28514442, 33961781]; EGFR (IntAct/BioGRID/HPRD) [PMID 16799092].
ICAM1 interacts with EIF3A (BioGRID) [PMID 23463506]; EIF3B (BioGRID) [PMID 23463506]; EIF3C (BioGRID) [PMID 23463506]; EIF3CL (BioGRID) [PMID 23463506]; EIF3E (BioGRID) [PMID 23463506]; EIF3F (BioGRID) [PMID 23463506]; EIF3G (BioGRID) [PMID 23463506]; EIF3H (BioGRID) [PMID 23463506]; EIF3I (BioGRID) [PMID 23463506]; EIF3K (BioGRID) [PMID 23463506]; EIF3L (BioGRID) [PMID 23463506]; EMC1 (BioGRID) [PMID 27342126]; EP300 (BIND) [PMID 16137620]; EPAS1 (BioGRID) [PMID 25879517]; EZR (BioGRID/HPRD) [PMID 9705328]; FAM118B (IntAct/BioGRID) [PMID 28514442, 33961781]; FAU (BioGRID) [PMID 23463506]; FBXO6 (BioGRID) [PMID 32409323]; FGG (IntAct/BioGRID/HPRD) [PMID 7822297, 25241761]; FLNA (BioGRID) [PMID 23463506]; FOXF1 (IntAct/BioGRID) [PMID 28514442, 33961781]; GAPDH (BioGRID) [PMID 23463506]; GCAT (BioGRID) [PMID 33961781]; GIT1 (IntAct/BioGRID) [PMID 28514442, 33961781]; GIT2 (IntAct/BioGRID) [PMID 28514442, 33961781].
ICAM1 interacts with GML (BioGRID) [PMID 33961781]; GOT1 (BioGRID) [PMID 33961781]; GPR45 (BioGRID) [PMID 33961781]; H1-1 (BioGRID) [PMID 23463506]; H1-2 (BioGRID) [PMID 23463506]; H1-3 (BioGRID) [PMID 23463506]; H1-4 (BioGRID) [PMID 23463506]; H2BC1 (BioGRID) [PMID 23463506]; H2BC10 (BioGRID) [PMID 23463506]; H2BC11 (BioGRID) [PMID 23463506]; H2BC12 (BioGRID) [PMID 23463506]; H2BC13 (BioGRID) [PMID 23463506]; H2BC14 (BioGRID) [PMID 23463506]; H2BC15 (BioGRID) [PMID 23463506]; H2BC17 (BioGRID) [PMID 23463506]; H2BC18 (BioGRID) [PMID 23463506]; H2BC3 (BioGRID) [PMID 23463506]; H2BC4 (BioGRID) [PMID 23463506]; H2BC5 (BioGRID) [PMID 23463506]; H2BC6 (BioGRID) [PMID 23463506]; H2BC7 (BioGRID) [PMID 23463506]; H2BC8 (BioGRID) [PMID 23463506]; H2BC9 (BioGRID) [PMID 23463506]; H3-3A (BioGRID) [PMID 23463506]; H3-3B (BioGRID) [PMID 23463506].
ICAM1 interacts with H3-4 (BioGRID) [PMID 23463506]; H3C1 (BioGRID) [PMID 23463506]; H3C10 (BioGRID) [PMID 23463506]; H3C11 (BioGRID) [PMID 23463506]; H3C12 (BioGRID) [PMID 23463506]; H3C13 (BioGRID) [PMID 23463506]; H3C14 (BioGRID) [PMID 23463506]; H3C15 (BioGRID) [PMID 23463506]; H3C2 (BioGRID) [PMID 23463506]; H3C3 (BioGRID) [PMID 23463506]; H3C4 (BioGRID) [PMID 23463506]; H3C6 (BioGRID) [PMID 23463506]; H3C7 (BioGRID) [PMID 23463506]; H3C8 (BioGRID) [PMID 23463506]; HADHA (BioGRID) [PMID 31536960]; HADHB (BioGRID) [PMID 31536960]; HEATR6 (IntAct/BioGRID) [PMID 28514442, 33961781]; HIF1A (BioGRID) [PMID 25879517]; HMGA1 (BIND) [PMID 15924147]; HNRNPA1 (BioGRID) [PMID 23463506]; HNRNPA2B1 (BioGRID) [PMID 23463506]; HNRNPA3 (BioGRID) [PMID 23463506]; HNRNPD (BioGRID) [PMID 23463506]; HNRNPH1 (BioGRID) [PMID 23463506]; HNRNPK (BioGRID) [PMID 23463506].
ICAM1 interacts with HNRNPU (BioGRID) [PMID 23463506]; HSD3B7 (IntAct/BioGRID) [PMID 21988832]; HSPA12A (BioGRID) [PMID 33961781]; HSPA5 (BioGRID) [PMID 31536960]; HSPA9 (BioGRID) [PMID 31536960]; HYAL1 (BioGRID) [PMID 33961781]; IDH2 (BioGRID) [PMID 31536960]; IFI16 (BioGRID) [PMID 23463506]; IFNG (BioGRID) [PMID 33961781]; IL2RA (BioGRID/HPRD) [PMID 1976256]; IL2RG (HPRD) [PMID 1976256]; ILF2 (BioGRID) [PMID 23463506]; ILF3 (BioGRID) [PMID 23463506]; ITGAL (BIND/IntAct/DIP/BioGRID) [PMID 11279101, 11786177, 12526797, 16595626, 22956999, 29997244]; ITGAM (BioGRID/HPRD) [PMID 11073102, 12208882]; ITGB2 (BioGRID/HPRD) [PMID 7642561, 10352278, 11279101, 20187292]; ITLN1 (BioGRID) [PMID 33961781]; JUN (BIND) [PMID 15546613]; KAT5 (BIND) [PMID 15829968]; KEAP1 (IntAct/BioGRID) [PMID 32296183]; KRTAP10-8 (IntAct/BioGRID) [PMID 32296183]; LSM3 (BioGRID) [PMID 23463506]; MARCHF9 (BioGRID) [PMID 30278450]; MBD3 (BIND) [PMID 14633992]; MCM5 (BIND) [PMID 16109380].
ICAM1 interacts with MECP2 (BIND) [PMID 14633992]; MED1 (BIND) [PMID 16137620]; MSN (BioGRID/HPRD) [PMID 12082081, 23463506]; MYH3 (BioGRID) [PMID 23463506]; MZT2B (IntAct/BioGRID) [PMID 28514442]; NAAA (BioGRID) [PMID 33961781]; NAT1 (IntAct/BioGRID) [PMID 26186194, 28514442, 33961781]; NAXD (BioGRID) [PMID 33961781]; NCL (BioGRID) [PMID 23463506]; NCOA1 (BIND) [PMID 16137620]; NCOA2 (BIND) [PMID 16137620]; NCOA3 (BIND) [PMID 16137620]; NCS1 (IntAct/BioGRID) [PMID 28514442, 33961781]; NMNAT2 (BioGRID) [PMID 33961781]; NOS2 (BioGRID) [PMID 23438482]; NPM1 (BioGRID) [PMID 23463506]; NR3C1 (BioGRID) [PMID 35124280]; NT5C1A (IntAct/BioGRID) [PMID 28514442, 33961781]; NUDT13 (IntAct/BioGRID) [PMID 28514442, 33961781]; OCIAD2 (BioGRID) [PMID 31536960]; ORC1 (BIND) [PMID 16109380]; ORC2 (BIND) [PMID 15910003, 16109380]; ORC4 (BIND) [PMID 16109380]; OTULIN (IntAct/BioGRID) [PMID 28514442]; PABPC1 (BioGRID) [PMID 23463506].
ICAM1 interacts with PAK1 (IntAct/BioGRID) [PMID 28514442, 33961781]; PAK2 (IntAct/BioGRID) [PMID 28514442, 33961781]; PELO (IntAct) [PMID 32814053]; PEX1 (IntAct/BioGRID) [PMID 28514442, 33961781]; PHB1 (BioGRID) [PMID 31536960]; PHB2 (BioGRID) [PMID 31536960]; PKM (BioGRID) [PMID 31536960]; POLR2A (BIND) [PMID 15899964]; PRDX3 (BioGRID) [PMID 31536960]; PRDX5 (BioGRID) [PMID 31536960]; PRNP (BioGRID) [PMID 36543142]; PRPF8 (BioGRID) [PMID 23463506]; PURA (BioGRID) [PMID 23463506]; RAB11A (BioGRID) [PMID 31536960]; RAB7A (BioGRID) [PMID 31536960]; RAD51D (IntAct/BioGRID) [PMID 34591612]; RAF1 (BioGRID) [PMID 36244648]; RARA (BioGRID) [PMID 23463506]; RBL2 (BIND) [PMID 15525513]; RELA (BioGRID) [PMID 25879517]; RPL11 (BioGRID) [PMID 23463506]; RPL12 (BioGRID) [PMID 23463506]; RPL13 (BioGRID) [PMID 23463506]; RPL13A (BioGRID) [PMID 23463506]; RPL17 (BioGRID) [PMID 23463506].
ICAM1 interacts with RPL18 (BioGRID) [PMID 23463506]; RPL19 (BioGRID) [PMID 23463506]; RPL22 (BioGRID) [PMID 23463506]; RPL23A (BioGRID) [PMID 23463506]; RPL24 (BioGRID) [PMID 23463506]; RPL26 (BioGRID) [PMID 23463506]; RPL26L1 (BioGRID) [PMID 23463506]; RPL27 (BioGRID) [PMID 23463506]; RPL27A (BioGRID) [PMID 23463506]; RPL30 (BioGRID) [PMID 23463506]; RPL31 (BioGRID) [PMID 23463506]; RPL35 (BioGRID) [PMID 23463506]; RPL35A (BioGRID) [PMID 23463506]; RPL36 (BioGRID) [PMID 23463506]; RPL4 (BioGRID) [PMID 23463506]; RPL5 (BioGRID) [PMID 23463506]; RPL6 (BioGRID) [PMID 23463506]; RPL7A (BioGRID) [PMID 23463506]; RPL8 (BioGRID) [PMID 23463506]; RPL9 (BioGRID) [PMID 23463506]; RPL9P7 (BioGRID) [PMID 23463506]; RPL9P8 (BioGRID) [PMID 23463506]; RPLP0 (BioGRID) [PMID 23463506]; RPLP2 (BioGRID) [PMID 23463506]; RPS13 (BioGRID) [PMID 23463506].
ICAM1 interacts with RPS14 (BioGRID) [PMID 23463506]; RPS15 (BioGRID) [PMID 23463506]; RPS16 (BioGRID) [PMID 23463506]; RPS18 (BioGRID) [PMID 23463506]; RPS19 (BioGRID) [PMID 23463506]; RPS2 (BioGRID) [PMID 23463506]; RPS23 (BioGRID) [PMID 23463506]; RPS25 (BioGRID) [PMID 23463506]; RPS26P11 (BioGRID) [PMID 23463506]; RPS28 (BioGRID) [PMID 23463506]; RPS3 (BioGRID) [PMID 23463506]; RPS3A (BioGRID) [PMID 23463506]; RPS4X (BioGRID) [PMID 23463506]; RPS4Y1 (BioGRID) [PMID 23463506]; RPS6 (BioGRID) [PMID 23463506]; RPS8 (BioGRID) [PMID 23463506]; RPS9 (BioGRID) [PMID 23463506]; RSPH14 (BioGRID) [PMID 33961781]; RTL8C (IntAct/BioGRID) [PMID 28514442]; RUVBL1 (BIND) [PMID 15829968]; SART3 (BioGRID) [PMID 23463506]; SCCPDH (BioGRID) [PMID 31536960]; SEPTIN9 (BioGRID) [PMID 30975701]; SERPINB13 (BIND) [PMID 15829968]; SET (BioGRID) [PMID 23463506].
ICAM1 interacts with SFXN1 (BioGRID) [PMID 31536960]; SGK3 (IntAct/BioGRID) [PMID 28514442]; SLC25A22 (BioGRID) [PMID 33961781]; SLC25A3 (BioGRID) [PMID 31536960]; SLC25A4 (BioGRID) [PMID 31536960]; SLC3A2 (HPRD) [PMID 12716892]; SLC7A8 (HPRD) [PMID 12716892]; SNRPA1 (BioGRID) [PMID 23463506]; SNRPB (BioGRID) [PMID 23463506]; SNRPD1 (BioGRID) [PMID 23463506]; SNRPD3 (BioGRID) [PMID 23463506]; SP1 (BIND/BioGRID) [PMID 15838506, 25879517]; SPN (HPRD) [PMID 1683685]; SRP14 (BioGRID) [PMID 23463506]; SRSF3 (BioGRID) [PMID 23463506]; SUPT16H (BioGRID) [PMID 23463506]; SYNCRIP (BioGRID) [PMID 23463506]; TAF1 (BIND) [PMID 12808131, 15899964, 15988478]; TBP (BIND) [PMID 16137620]; TCOF1 (BioGRID) [PMID 23463506]; TEPSIN (IntAct) [PMID 32073997]; TES (BioGRID) [PMID 28378594]; THTPA (BioGRID) [PMID 33961781]; TMPO (BioGRID) [PMID 28902428]; TMPRSS5 (BioGRID) [PMID 33961781].
ICAM1 interacts with TP53 (BIND) [PMID 16009130]; TP73 (BIND) [PMID 15893728]; TRIM67 (BioGRID) [PMID 36215168]; TTC28 (IntAct/BioGRID) [PMID 28514442]; TUBA1A (BioGRID) [PMID 33961781]; TUBA4A (IntAct/BioGRID) [PMID 23463506, 28514442, 33961781]; TUBB (BioGRID) [PMID 23463506]; TUBB3 (BioGRID) [PMID 33961781]; TUBB4A (IntAct/BioGRID) [PMID 28514442]; TUBB4B (IntAct/BioGRID) [PMID 20360068]; TUBB6 (BioGRID) [PMID 23463506]; TUBB7P (BioGRID) [PMID 23463506]; TUBB8 (IntAct/BioGRID) [PMID 28514442]; TUBE1 (BioGRID) [PMID 23463506]; TWF1 (IntAct/BioGRID) [PMID 28514442]; UBC (IntAct) [PMID 17174307]; UBQLN2 (IntAct/BioGRID) [PMID 32296183]; VDAC1 (BioGRID) [PMID 31536960]; VDAC3 (BioGRID) [PMID 31536960]; VIRMA (BioGRID) [PMID 29507755]; WDFY3 (IntAct/BioGRID) [PMID 28514442, 33961781]; WDR5 (BioGRID) [PMID 33022573]; XRCC5 (BIND/BioGRID) [PMID 15910003, 23463506]; XRCC6 (BioGRID) [PMID 23463506]; YBX1 (BioGRID) [PMID 23463506].
ICAM1 interacts with YBX2 (BioGRID) [PMID 23463506]; YBX3 (BioGRID) [PMID 23463506]; ZNG1A (IntAct/BioGRID) [PMID 28514442, 33961781]; ZRANB1 (BioGRID) [PMID 35944360].